Organism: Mus musculus
Source: MSigDB 2026.2.Mm, GO biological process

Members (31):
Ubr5, Ncoa3, Pdia3, Sfrp1, Casr, Phex, Trim24, Gdap1, Cdon, Folr1, Cyp24a1, Mn1, Gprin3, Pim1, Penk, Gas6, Vdr, Fes, Folr2, Cyp27b1, Col1a1, Kdm6a, Rxra, Rxrb, Snai2,
Mdm2, Postn, Snw1, Kank2, Med1, Lep

Gene set: GOBP_CELLULAR_RESPONSE_TO_VITAMIN
cellular response to vitamin
Exact source: GO:0071295
